Organism: Homo sapiens
Source: DisGeNET, all sources
Class: Pathologic Function

Score 0.3 or more (82):
AOC1, ADRA1B, ADRA2A, ADRA2C, GRK2, AGT, AHR, AKT1, ATP2A2, CAV1, CAV3, CCND2, CPT1B, NKX2-5, CTF1, CYP1A1, CYP1B1, CYP2E1, DMD, EDN1, FGF2, FHL2, GAS6, GATA4, GSK3B,
GSN, HDAC2, HIF1A, HMOX1, HRC, HTR2B, IDH2, IGF1, IL1B, IL18, ITPR2, LIF, MT2A, MYBPC3, NOS3, NPPA, NPPB, NPR1, PIK3CG, PLD1, PLD2, POMC, PPARA, PPARD, PRKAA2,
PRKCA, PRKCB, PRKCZ, REN, RRAD, SHC1, SLC2A4, SOD2, SOX4, SRC, STAT3, TNF, TNNT2, TRPC1, UCP2, PLPP3, HAND2, ROCK2, AKAP5, MFN2, GLRX3, RBCK1, SIRT4, CABIN1, BAMBI,
SIRT6, TBX20, TRIM63, MYOCD, FNDC5, MIR125B2, MIR21

Score 0.1 to 0.3 (6):
AGTR1, ESRRG, FGF1, RAF1, LINC02694, SPRY4-AS1

Disease: Cardiac Hypertrophy
UMLS: C1383860
